Organism: Homo sapiens
Source: Enrichr library BioPlex 2017
Set type: proteins that physically interact with the named protein or belong to its complex
Resource: http://bioplex.hms.harvard.edu/

Genes (13):
AURKA, HIF1AN, NFKB1, NFKB2, NFKBIA, NFKBIB, NFKBID, NFKBIE, RELA, RELB, RGS3, TNIP2, TSR3

Set: REL
